# ZIK1 (zinc finger protein interacting with K protein 1)

Organism: Homo sapiens
Source: ChEA3 tissue library, heart
Content: genes co-expressed with the factor in samples of this tissue

Co-expressed genes (299):
XRCC5, MSH6, NDC1, PLK4, MSH2, RBM12, FBXO5, CCDC138, ZNF195, KDM1A, CDC7, NUP205, FANCI, FANCD2, CHEK1, TOPBP1, MTF2, DLGAP5, DEPDC1B, SMC3, DNA2, MEX3C, RFC3, PPAT, E2F5,
BORA, SCML2, MCM10, CPSF6, ZSCAN12, ZNF334, NCAPG, DBF4, POLD3, GINS1, FLVCR1, MIS12, EZH2, SINHCAF, ARHGAP19, BRIP1, CCDC77, MASTL, NUP50, RFC5, CDCA7, SMARCAD1, CSE1L, ZNF627, ZNF649,
SUV39H2, ZGRF1, STIL, RFWD3, ZNF93, TTI1, TMPO, NPM1, SPAG5, ZNF681, BUB1B, DTL, C4orf46, CDC25C, ZNF92, CDC25A, CKAP5, GMPS, MIS18BP1, NONO, TTK, NUDT21, KIF18A, KIF15, PAICS,
NUP155, CENPH, CDC6, HAUS1, MCM6, HELLS, ZNF286A, LGR4, MBTD1, NCAPG2, ZNF551, LDAH, CPSF3, NUP160, PAQR8, RPL6, CENPU, HNRNPR, ABHD17B, TOP2A, ZNF134, KIF23, SFPQ, HAUS6, RBBP8,
CCNB2, BNIP3P17, AUNIP, CCNJ, DDIAS, STRBP, TMSB15A, TRIM36, FUBP1, KIF20B, KIF4A, RP11-255H23.2, ZNF614, XRN2, SRSF7, KDM6A, LMNB1, SLC25A13, SKA3, CCT2, NEMP1, REST, DSCC1, MCM8, TIMELESS,
ARHGAP11A, TTLL4, WDCP, BUD13, ZSCAN21, PCNA, POLA1, ZNF43, CCNA2, ZBTB34, ACTL6A, ZNF214, USP1, PASK, SOX11, RAD54B, RBBP4, GINS2, STOX1, CENPE, CTD-2561J22.2, ZNF443, NUF2, NCAPH, ESPL1,
HNRNPC, POGK, CEP72, EXO1, CPAP, CDC23, CSTF1, SPDL1, FIRRM, KIF14, KNSTRN, RRP1B, CIP2A, ITGB3BP, EML4, WDHD1, POLE, RNF138, INAVA, NUP153, KDM2B, TCF20, CLCN5, ZNF138, ELOVL6,
DHX9, SET, TTF2, ARHGAP42, SNX5, ARID2, KIAA0753, CCNB1, CDK1, CCDC14, DDX11, IPO9, RACGAP1, GSTCD, KIF20A, ALDH7A1, SLC35B4, CENPK, PRIM1, ZNF85, CRKL, ZSCAN29, JADE3, NUDT10, ZNF207,
ZNF391, BRD8, ZDHHC23, TAF1B, ASPM, SMARCD1, UMPS, CBX1, HMGB3, TFAM, WDR76, CHD8, ARL6IP1, TET1, DDX18, ZWINT, FADS1, ZNF740, SKA1, SIN3A, TMEM97, SPIN1, EXOSC9, DEK, RAD54L,
ZNF473, FZD3, UNG, MCM2, ZNF678, WDR75, JPT2, TDP1, RMI1, RTKN2, LAPTM4B, ECT2, USP51, HJURP, RP5-862P8.2, SUDS3, CHD1L, TIPIN, FAM169A, ZSCAN9, KIF24, CELSR3, ZNF695, ZNF35, UBTD2,
CTCF, ORC1, PGBD1, RMI2, MND1, SACK1D, P3H2, ZBED4, SERINC5, RALGPS2, ANAPC1, GEN1, DDX52, POLR2D, TIA1, U2SURP, ZMYM4, KLHL23, MEIS1, FANCB, HASPIN, CCDC15, FANCA, GDI2, ZNF730,
DNAAF2, ENOPH1, ZBTB24, TRMT11, ZC4H2, FAM234B, ZNF608, ZNF124, LARS1, SGPL1, UGT3A2, HEATR6, BAG4, ZSCAN25, QSER1, DDX20, DCLRE1A, PWWP2A, MREG, PSIP1, TDG, RAD51AP1, ZFP62, MCM7
